Organism: Homo sapiens
Source: Harmonizome dataset HMDB Metabolites of Enzymes
Set type: metabolite
Association: protein-metabolite associations by manual literature curation
Measurement: association by literature curation

Genes (34):
- APOA1 (apolipoprotein A1)
- APOA4 (apolipoprotein A4)
- APOA5 (apolipoprotein A5)
- APOB (apolipoprotein B)
- APOC3 (apolipoprotein C3)
- APOE (apolipoprotein E)
- CD36 (CD36 molecule (CD36 blood group))
- CEL (carboxyl ester lipase)
- CES1 (carboxylesterase 1)
- CETP (cholesteryl ester transfer protein)
- CPT1A (carnitine palmitoyltransferase 1A)
- CPT1B (carnitine palmitoyltransferase 1B)
- CPT2 (carnitine palmitoyltransferase 2)
- DGAT1 (diacylglycerol O-acyltransferase 1)
- DGAT2 (diacylglycerol O-acyltransferase 2)
- LIPA (lipase A, lysosomal acid type)
- LIPC (lipase C, hepatic type)
- LIPE (lipase E, hormone sensitive type)
- LIPF (lipase F, gastric type)
- LIPG (lipase G, endothelial type)
- LPL (lipoprotein lipase)
- MGLL (monoglyceride lipase)
- MOGAT1 (monoacylglycerol O-acyltransferase 1)
- MOGAT2 (monoacylglycerol O-acyltransferase 2)
- MOGAT3 (monoacylglycerol O-acyltransferase 3)
- MTTP (microsomal triglyceride transfer protein)
- P4HB (prolyl 4-hydroxylase subunit beta)
- PLB1 (phospholipase B1)
- PNLIP (pancreatic lipase)
- PNLIPRP1 (pancreatic lipase related protein 1)
- PNLIPRP2 (pancreatic lipase related protein 2 (gene/pseudogene))
- PNPLA3 (patatin like domain 3, 1-acylglycerol-3-phosphate O-acyltransferase)
- PNPLA4 (patatin like domain 4, phospholipase and triacylglycerol lipase)
- SLC27A1 (solute carrier family 27 member 1)

Set: TG(20:1(11Z)/20:4(5Z,8Z,11Z,14Z)/22:6(4Z,7Z,10Z,13Z,16Z,19Z))
Link: http://www.hmdb.ca/metabolites/HMDB50678
